# TG(16:0/24:1(15Z)/20:5(5Z,8Z,11Z,14Z,17Z))

Organism: Homo sapiens
Source: Harmonizome dataset HMDB Metabolites of Enzymes
Set type: metabolite
Association: protein-metabolite associations by manual literature curation
Measurement: association by literature curation

Genes (34):
- MOGAT1 (monoacylglycerol O-acyltransferase 1)
- PNLIP (pancreatic lipase)
- LIPC (lipase C, hepatic type)
- APOE (apolipoprotein E)
- LIPE (lipase E, hormone sensitive type)
- PNPLA4 (patatin like domain 4, phospholipase and triacylglycerol lipase)
- DGAT2 (diacylglycerol O-acyltransferase 2)
- APOA1 (apolipoprotein A1)
- LIPA (lipase A, lysosomal acid type)
- SLC27A1 (solute carrier family 27 member 1)
- CEL (carboxyl ester lipase)
- PNPLA3 (patatin like domain 3, 1-acylglycerol-3-phosphate O-acyltransferase)
- MGLL (monoglyceride lipase)
- LIPG (lipase G, endothelial type)
- MOGAT2 (monoacylglycerol O-acyltransferase 2)
- PLB1 (phospholipase B1)
- APOC3 (apolipoprotein C3)
- MOGAT3 (monoacylglycerol O-acyltransferase 3)
- PNLIPRP1 (pancreatic lipase related protein 1)
- P4HB (prolyl 4-hydroxylase subunit beta)
- DGAT1 (diacylglycerol O-acyltransferase 1)
- CD36 (CD36 molecule (CD36 blood group))
- MTTP (microsomal triglyceride transfer protein)
- CES1 (carboxylesterase 1)
- LIPF (lipase F, gastric type)
- APOB (apolipoprotein B)
- CPT2 (carnitine palmitoyltransferase 2)
- LPL (lipoprotein lipase)
- APOA4 (apolipoprotein A4)
- PNLIPRP2 (pancreatic lipase related protein 2 (gene/pseudogene))
- APOA5 (apolipoprotein A5)
- CETP (cholesteryl ester transfer protein)
- CPT1A (carnitine palmitoyltransferase 1A)
- CPT1B (carnitine palmitoyltransferase 1B)

Link: http://www.hmdb.ca/metabolites/HMDB44245
